# decreased cell population growth on mannitol carbon source

Organism: Schizosaccharomyces pombe
Source: PomBase single-locus phenotype annotations

A vegetative cell population growth phenotype in which cell growth is decreased relative to normal in a medium containing mannitol as the carbon source.

Genes whose perturbation gives this phenotype (424):
- stb3: stb3delta (deletion, cell growth assay) PMID:37787768
- rpl901: rpl901delta (deletion, cell growth assay) PMID:37787768
- mmp2: mmp2delta (deletion, cell growth assay) PMID:37787768
- ski2: ski2delta (deletion, cell growth assay) PMID:37787768
- mtg1: mtg1delta (deletion, cell growth assay) PMID:37787768
- win1: win1delta (deletion, cell growth assay) PMID:37787768
- mix23 (protein mix23): mix23delta (deletion, cell growth assay) PMID:37787768
- trp1322 (TRP-like ion channel protein): trp1322delta (deletion, cell growth assay) PMID:37787768
- rik1: rik1delta (deletion, cell growth assay) PMID:37787768
- cox20: cox20delta (deletion, cell growth assay) PMID:37787768
- ura2: ura2delta (deletion, cell growth assay) PMID:37787768
- ctl1: ctl1delta (deletion, cell growth assay) PMID:37787768
- dep1: dep1delta (deletion, cell growth assay) PMID:37787768
- snz1: snz1delta (deletion, cell growth assay) PMID:37787768
- ort1: ort1delta (deletion, cell growth assay) PMID:37787768
- coa6: coa6delta (deletion, cell growth assay) PMID:37787768
- saf5 (protein saf5): saf5delta (deletion, cell growth assay) PMID:37787768
- tdh1: tdh1delta (deletion, cell growth assay) PMID:37787768
- cox24: cox24delta (deletion, cell growth assay) PMID:37787768
- eif21: eif21delta (deletion, cell growth assay) PMID:37787768
- SPOM_SPBC18E5.10: SPBC18E5.10delta (deletion, cell growth assay) PMID:37787768
- SPOM_SPCC18.10: SPCC18.10delta (deletion, cell growth assay) PMID:37787768
- coq8: coq8delta (deletion, cell growth assay) PMID:37787768
- mpc2 (pyruvate transmembrane transporter Mpc2): mpc2delta (deletion, cell growth assay) PMID:37787768
- SPOM_SPAP27G11.14C: SPAP27G11.14cdelta (deletion, cell growth assay) PMID:37787768
- ssu72: ssu72delta (deletion, cell growth assay) PMID:37787768
- rsc1: rsc1delta (deletion, cell growth assay) PMID:37787768
- sdh8: sdh8delta (deletion, cell growth assay) PMID:37787768
- ade4: ade4delta (deletion, cell growth assay) PMID:37787768
- srp40: srp40delta (deletion, cell growth assay) PMID:37787768
- ndk1: ndk1delta (deletion, cell growth assay) PMID:37787768
- poz1: poz1delta (deletion, cell growth assay) PMID:37787768
- SPOM_SPBC16G5.06: SPBC16G5.06delta (deletion, cell growth assay) PMID:37787768
- arg4 (arginine specific carbamoyl-phosphate synthase Arg4): arg4delta (deletion, cell growth assay) PMID:37787768
- SPOM_SPAC10F6.14C: SPAC10F6.14cdelta (deletion, cell growth assay) PMID:37787768
- ath1 (ataxin-2-like protein): ath1delta (deletion, cell growth assay) PMID:37787768
- omh3: omh3delta (deletion, cell growth assay) PMID:37787768
- cbp8: cbp8delta (deletion, cell growth assay) PMID:37787768
- vps66 (acyltransferase): vps66delta (deletion, cell growth assay) PMID:37787768
- hsr1: hsr1delta (deletion, cell growth assay) PMID:37787768
- sdh3: sdh3delta (deletion, cell growth assay) PMID:37787768
- cyc2: cyc2delta (deletion, cell growth assay) PMID:37787768
- mti2: mti2delta (deletion, cell growth assay) PMID:37787768
- ccc2: ccc2delta (deletion, cell growth assay) PMID:37787768
- vps41: vps41delta (deletion, cell growth assay) PMID:37787768
- abo1: abo1delta (deletion, cell growth assay) PMID:37787768
- SPOM_SPAC3G6.05: mpv17delta (deletion, cell growth assay) PMID:37787768
- sec65: sec65delta (deletion, cell growth assay) PMID:37787768
- ltc1: ltc1delta (deletion, cell growth assay) PMID:37787768
- pth3: pth3delta (deletion, cell growth assay) PMID:37787768
- mrh5: mrh5delta (deletion, cell growth assay) PMID:37787768
- arg6: arg6delta (deletion, cell growth assay) PMID:37787768
- ade5: ade5delta (deletion, cell growth assay) PMID:37787768
- rpl102: rpl102delta (deletion, cell growth assay) PMID:37787768
- emc3: emc3delta (deletion, cell growth assay) PMID:37787768
- bgl2: bgl2delta (deletion, cell growth assay) PMID:37787768
- ppr3: ppr3delta (deletion, cell growth assay) PMID:37787768
- tim11: tim11delta (deletion, cell growth assay) PMID:37787768
- pek1: pek1delta (deletion, cell growth assay) PMID:37787768
- SPOM_SPAC186.07C: SPAC186.07cdelta (deletion, cell growth assay) PMID:37787768
- tah18: tah18delta (deletion, cell growth assay) PMID:37787768
- ctr6: ctr6delta (deletion, cell growth assay) PMID:37787768
- atg14: atg14delta (deletion, cell growth assay) PMID:37787768
- SPOM_SPAC926.02: SPAC926.02delta (deletion, cell growth assay) PMID:37787768
- cbh1: cbh1delta (deletion, cell growth assay) PMID:37787768
- lip2: lip2delta (deletion, cell growth assay) PMID:37787768
- utp502: utp502delta (deletion, cell growth assay) PMID:37787768
- swi10: swi10delta (deletion, cell growth assay) PMID:37787768
- ftp105 (Ubp5 interacting protein Ftp10): hid1delta (deletion, cell growth assay) PMID:37787768
- ent3: ent3delta (deletion, cell growth assay) PMID:37787768
- rcr1: rcr1delta (deletion, cell growth assay) PMID:37787768
- cuf1: cuf1delta (deletion, cell growth assay) PMID:37787768
- mub1: mub1delta (deletion, cell growth assay) PMID:37787768
- SPOM_SPBC36.01C: SPBC36.01cdelta (deletion, cell growth assay) PMID:37787768
- coq11: coq11delta (deletion, cell growth assay) PMID:37787768
- slc1: slc1delta (deletion, cell growth assay) PMID:37787768
- rad55: rad55delta (deletion, cell growth assay) PMID:37787768
- SPOM_SPCC569.01C (uncharacterized protein): SPCC569.01cdelta (deletion, cell growth assay) PMID:37787768
- gcs1 (glutamate-cysteine ligase Gcs1): gcs1delta (deletion, cell growth assay) PMID:37787768
- crp79: crp79delta (deletion, cell growth assay) PMID:37787768
- SPOM_SPAC11D3.01C: SPAC11D3.01cdelta (deletion, cell growth assay) PMID:37787768
- cti6: cti6delta (deletion, cell growth assay) PMID:37787768
- cwf14 (regulator Swf14): cwf14delta (deletion, cell growth assay) PMID:37787768
- ilv3: ilv3delta (deletion, cell growth assay) PMID:37787768
- new25: new25delta (deletion, cell growth assay) PMID:37787768
- mef2: gfm2delta (deletion, cell growth assay) PMID:37787768
- rga3: rga3delta (deletion, cell growth assay) PMID:37787768
- mss1: mss1delta (deletion, cell growth assay) PMID:37787768
- rpl702: rpl702delta (deletion, cell growth assay) PMID:37787768
- nop52: nop52delta (deletion, cell growth assay) PMID:37787768
- pzh1: pzh1delta (deletion, cell growth assay) PMID:37787768
- rxt2: rxt2delta (deletion, cell growth assay) PMID:37787768
- otu2: otu2delta (deletion, cell growth assay) PMID:37787768
- ppr10: ppr10delta (deletion, cell growth assay) PMID:37787768
- vps35: vps35delta (deletion, cell growth assay) PMID:37787768
- idh1: idh1delta (deletion, cell growth assay) PMID:37787768
- cwf29: cwf29delta (deletion, cell growth assay) PMID:37787768
- cay1: cay1delta (deletion, cell growth assay) PMID:37787768
- leu2: leu2delta (deletion, cell growth assay) PMID:37787768
- reb1: reb1delta (deletion, cell growth assay) PMID:37787768
- plb1: plb1delta (deletion, cell growth assay) PMID:37787768
- csn4: csn4delta (deletion, cell growth assay) PMID:37787768
- ura5: ura5delta (deletion, cell growth assay) PMID:37787768
- dms1 (protein Dms1): dms1delta (deletion, cell growth assay) PMID:37787768
- pan5: pan5delta (deletion, cell growth assay) PMID:37787768
- did4: did4delta (deletion, cell growth assay) PMID:37787768
- rqh1: rqh1delta (deletion, cell growth assay) PMID:37787768
- eca39: eca39delta (deletion, cell growth assay) PMID:37787768
- spe1: spe1delta (deletion, cell growth assay) PMID:37787768
- SPOM_SPAC1039.08: soa1delta (deletion, cell growth assay) PMID:37787768
- SPOM_SPCC1259.16: SPCC1259.16delta (deletion, cell growth assay) PMID:37787768
- tea4: tea4delta (deletion, cell growth assay) PMID:37787768
- mug178: mug178delta (deletion, cell growth assay) PMID:37787768
- ash2: ash2delta (deletion, cell growth assay) PMID:37787768
- gon7: gon7delta (deletion, cell growth assay) PMID:37787768
- meu10: meu10delta (deletion, cell growth assay) PMID:37787768
- rkr1: rkr1delta (deletion, cell growth assay) PMID:37787768
- rlc1: rlc1delta (deletion, cell growth assay) PMID:37787768
- ach1: ach1delta (deletion, cell growth assay) PMID:37787768
- gpd2: gpd2delta (deletion, cell growth assay) PMID:37787768
- eri1: eri1delta (deletion, cell growth assay) PMID:37787768
- rpa12: rpa12delta (deletion, cell growth assay) PMID:37787768
- vps901: vps901delta (deletion, cell growth assay) PMID:37787768
- tor1: tor1delta (deletion, cell growth assay) PMID:37787768
- sap14: sap14delta (deletion, cell growth assay) PMID:37787768
- rnh1 (ribonuclease H Rnh1): rnh1delta (deletion, cell growth assay) PMID:37787768
- atp11: atp11delta (deletion, cell growth assay) PMID:37787768
- mic19: mic19delta (deletion, cell growth assay) PMID:37787768
- pld1: pld1delta (deletion, cell growth assay) PMID:37787768
- coa5 (cytochrome c oxidase assembly protein Coa5): coa5delta (deletion, cell growth assay) PMID:37787768
- atp17: atp17delta (deletion, cell growth assay) PMID:37787768
- zrt1: zrt1delta (deletion, cell growth assay) PMID:37787768
- SPOM_SPBC56F2.05C: SPBC56F2.05cdelta (deletion, cell growth assay) PMID:37787768
- tpp1: tpp1delta (deletion, cell growth assay) PMID:37787768
- qcr8: qcr8delta (deletion, cell growth assay) PMID:37787768
- SPOM_SPBC16G5.07C: sto1delta (deletion, cell growth assay) PMID:37787768
- nhe1: nhe1delta (deletion, cell growth assay) PMID:37787768
- coq10: coq10delta (deletion, cell growth assay) PMID:37787768
- rrf1: rrf1delta (deletion, cell growth assay) PMID:37787768
- mrpl1: mrpl1delta (deletion, cell growth assay) PMID:37787768
- meu22: meu22delta (deletion, cell growth assay) PMID:37787768
- nde1: nde1delta (deletion, cell growth assay) PMID:37787768
- SPOM_SPAP8A3.07C: aro3delta (deletion, cell growth assay) PMID:37787768
- sck1: sck1delta (deletion, cell growth assay) PMID:37787768
- cox12: cox12delta (deletion, cell growth assay) PMID:37787768
- SPOM_SPCC320.05: sul3delta (deletion, cell growth assay) PMID:37787768
- sdh2 (succinate dehydrogenase iron-sulfur subunit protein): sdh2delta (deletion, cell growth assay) PMID:37787768
- zip1: zip1delta (deletion, cell growth assay) PMID:37787768
- rbd1: rbd1delta (deletion, cell growth assay) PMID:37787768
- SPOM_SPAC1296.01C: SPAC1296.01cdelta (deletion, cell growth assay) PMID:37787768
- dbl2: dbl2delta (deletion, cell growth assay) PMID:37787768
- atg17: atg17delta (deletion, cell growth assay) PMID:37787768
- tal1: tal1delta (deletion, cell growth assay) PMID:37787768
- SPOM_SPBC21.03C: SPBC21.03cdelta (deletion, cell growth assay) PMID:37787768
- tom7: tom7delta (deletion, cell growth assay) PMID:37787768
- atg43: atg43delta (deletion, cell growth assay) PMID:37787768
- rps502: rps502delta (deletion, cell growth assay) PMID:37787768
- ssr4 (SWI/SNF and RSC complex subunit Ssr4): ssr4delta (deletion, cell growth assay) PMID:37787768
- fsf1: fsf1delta (deletion, cell growth assay) PMID:37787768
- ade3: ade3delta (deletion, cell growth assay) PMID:37787768
- ptr2: ptr2delta (deletion, cell growth assay) PMID:37787768
- rsa3: rsa3delta (deletion, cell growth assay) PMID:37787768
- psr1: psr1delta (deletion, cell growth assay) PMID:37787768
- mmp1: mmp1delta (deletion, cell growth assay) PMID:37787768
- iah1: iah1delta (deletion, cell growth assay) PMID:37787768
- atp12: atp12delta (deletion, cell growth assay) PMID:37787768
- hsp3101: hsp3101delta (deletion, cell growth assay) PMID:37787768
- rpl2002: rpl2002delta (deletion, cell growth assay) PMID:37787768
- rpl39: rpl39delta (deletion, cell growth assay) PMID:37787768
- cbf11: cbf11delta (deletion, cell growth assay) PMID:37787768
- cti1: cti1delta (deletion, cell growth assay) PMID:37787768
- mrpl50: mrpl50delta (deletion, cell growth assay) PMID:37787768
- sin1: sin1delta (deletion, cell growth assay) PMID:37787768
- dhm1 (ankyrin repeat-containing protein): dhm1delta (deletion, cell growth assay) PMID:37787768
- SPOM_SPBC887.08: SPBC887.08delta (deletion, cell growth assay) PMID:37787768
- rex3: rex3delta (deletion, cell growth assay) PMID:37787768
- gcn3: gcn3delta (deletion, cell growth assay) PMID:37787768
- wsp1: wsp1delta (deletion, cell growth assay) PMID:37787768
- ght8: ght8delta (deletion, cell growth assay) PMID:37787768
- tsf1: tsf1delta (deletion, cell growth assay) PMID:37787768
- dhc1: dhc1delta (deletion, cell growth assay) PMID:37787768
- aim21: aim21delta (deletion, cell growth assay) PMID:37787768
- jac1: jac1delta (deletion, cell growth assay) PMID:37787768
- mrs2: mrs2delta (deletion, cell growth assay) PMID:37787768
- rps002: rps002delta (deletion, cell growth assay) PMID:37787768
- rbd3: rbd3delta (deletion, cell growth assay) PMID:37787768
- rpp201: rpp201delta (deletion, cell growth assay) PMID:37787768
- isp6: isp6delta (deletion, cell growth assay) PMID:37787768
- arg41: arg41delta (deletion, cell growth assay) PMID:37787768
- qcr2: qcr2delta (deletion, cell growth assay) PMID:37787768
- mtx1: mtx1delta (deletion, cell growth assay) PMID:37787768
- rpl501: rpl501delta (deletion, cell growth assay) PMID:37787768
- ppr7: ppr7delta (deletion, cell growth assay) PMID:37787768
- his6: his6delta (deletion, cell growth assay) PMID:37787768
- pku80: pku80delta (deletion, cell growth assay) PMID:37787768
- gor2: gor2delta (deletion, cell growth assay) PMID:37787768
- qcr9: qcr9delta (deletion, cell growth assay) PMID:37787768
- rps1002: rps1002delta (deletion, cell growth assay) PMID:37787768
- ddb1: ddb1delta (deletion, cell growth assay) PMID:37787768
- mfc1: mfc1delta (deletion, cell growth assay) PMID:37787768
- SPOM_SPAC16E8.17C: sca1delta (deletion, cell growth assay) PMID:37787768
- rpl4301: rpl4301delta (deletion, cell growth assay) PMID:37787768
- cbs2: cbs2delta (deletion, cell growth assay) PMID:37787768
- SPOM_SPBC17A3.05C: SPBC17A3.05cdelta (deletion, cell growth assay) PMID:37787768
- csi1: csi1delta (deletion, cell growth assay) PMID:37787768
- mtf2: mtf2delta (deletion, cell growth assay) PMID:37787768
- SPOM_SPBC1703.13C: mir1delta (deletion, cell growth assay) PMID:37787768
- SPOM_SPBC23G7.10C: SPBC23G7.10cdelta (deletion, cell growth assay) PMID:37787768
- arg12: arg12delta (deletion, cell growth assay) PMID:37787768
- elp3: elp3delta (deletion, cell growth assay) PMID:37787768
- atp25: atp25delta (deletion, cell growth assay) PMID:37787768
- gpx1: gpx1delta (deletion, cell growth assay) PMID:37787768
- lsc2: lsc2delta (deletion, cell growth assay) PMID:37787768
- rad51 (RecA family recombinase RAD51): rad51delta (deletion, cell growth assay) PMID:37787768
- alm1: alm1delta (deletion, cell growth assay) PMID:37787768
- dpe2: dpe2delta (deletion, cell growth assay) PMID:37787768
- gep3: gep3delta (deletion, cell growth assay) PMID:37787768
- mug37: mug37delta (deletion, cell growth assay) PMID:37787768
- rhp23: rhp23delta (deletion, cell growth assay) PMID:37787768
- sul1: sul1delta (deletion, cell growth assay) PMID:37787768
- grn1: grn1delta (deletion, cell growth assay) PMID:37787768
- gsa1: gsa1delta (deletion, cell growth assay) PMID:37787768
- cox18: cox18delta (deletion, cell growth assay) PMID:37787768
- ppr2: ppr2delta (deletion, cell growth assay) PMID:37787768
- rhp14: rhp14delta (deletion, cell growth assay) PMID:37787768
- uap1: uap1delta (deletion, cell growth assay) PMID:37787768
- atg3: atg3delta (deletion, cell growth assay) PMID:37787768
- cyp4: cyp4delta (deletion, cell growth assay) PMID:37787768
- ptc1: ptc1delta (deletion, cell growth assay) PMID:37787768
- ssn6: ssn6delta (deletion, cell growth assay) PMID:37787768
- sbh1: sbh1delta (deletion, cell growth assay) PMID:37787768
- psg2: psg2delta (deletion, cell growth assay) PMID:37787768
- sft2: sft2delta (deletion, cell growth assay) PMID:37787768
- tam6: dmo2delta (deletion, cell growth assay) PMID:37787768
- his5: his5delta (deletion, cell growth assay) PMID:37787768
- psl1: psl1delta (deletion, cell growth assay) PMID:37787768
- nus1: nus1delta (deletion, cell growth assay) PMID:37787768
- nmd5: nmd5delta (deletion, cell growth assay) PMID:37787768
- ppm1: ppm1delta (deletion, cell growth assay) PMID:37787768
- pet801: pet801delta (deletion, cell growth assay) PMID:37787768
- bud32: bud32delta (deletion, cell growth assay) PMID:37787768
- tip41: tip41delta (deletion, cell growth assay) PMID:37787768
- trx2: trx2delta (deletion, cell growth assay) PMID:37787768
- SPOM_SPAC186.02C: SPAC186.02cdelta (deletion, cell growth assay) PMID:37787768
- rpl1502: rpl1502delta (deletion, cell growth assay) PMID:37787768
- zrg17: zrg17delta (deletion, cell growth assay) PMID:37787768
- mrpl39: mrpl39delta (deletion, cell growth assay) PMID:37787768
- rps2801: rps2801delta (deletion, cell growth assay) PMID:37787768
- emi5: sdh5delta (deletion, cell growth assay) PMID:37787768
- nca2: nca2delta (deletion, cell growth assay) PMID:37787768
- mkh1: mkh1delta (deletion, cell growth assay) PMID:37787768
- pmk1: pmk1delta (deletion, cell growth assay) PMID:37787768
- rnf10: rnf10delta (deletion, cell growth assay) PMID:37787768
- pyp1: pyp1delta (deletion, cell growth assay) PMID:37787768
- mug9: gsr2delta (deletion, cell growth assay) PMID:37787768
- ndi1: ndi1delta (deletion, cell growth assay) PMID:37787768
- mme1: mme1delta (deletion, cell growth assay) PMID:37787768
- cox16 (cytochrome c oxidase assembly protein Cox16): cox16delta (deletion, cell growth assay) PMID:37787768
- SPOM_SPCC191.01: SPCC191.01delta (deletion, cell growth assay) PMID:37787768
- kgd2: kgd2delta (deletion, cell growth assay) PMID:37787768
- rei1: rei1delta (deletion, cell growth assay) PMID:37787768
- mdh1: mdh1delta (deletion, cell growth assay) PMID:37787768
- coq12: coq12delta (deletion, cell growth assay) PMID:37787768
- spp27: spp27delta (deletion, cell growth assay) PMID:37787768
- SPOM_SPAPB17E12.14C: SPAPB17E12.14cdelta (deletion, cell growth assay) PMID:37787768
- sds23: sds23delta (deletion, cell growth assay) PMID:37787768
- png1: png1delta (deletion, cell growth assay) PMID:37787768
- dsc3: dsc3delta (deletion, cell growth assay) PMID:37787768
- ymc1: ymc1delta (deletion, cell growth assay) PMID:37787768
- cho1: cho1delta (deletion, cell growth assay) PMID:37787768
- rpl3801: rpl3801delta (deletion, cell growth assay) PMID:37787768
- cyc3: cyc3delta (deletion, cell growth assay) PMID:37787768
- mfs3: mfs3delta (deletion, cell growth assay) PMID:37787768
- srm1: srm1delta (deletion, cell growth assay) PMID:37787768
- apl4: apl4delta (deletion, cell growth assay) PMID:37787768
- rpl1801 (60S ribosomal protein L18): rpl1801delta (deletion, cell growth assay) PMID:37787768
- irc6: irc6delta (deletion, cell growth assay) PMID:37787768
- SPOM_SPBC23G7.13C: SPBC23G7.13cdelta (deletion, cell growth assay) PMID:37787768
- gpd1: gpd1delta (deletion, cell growth assay) PMID:37787768
- coa1: coa1delta (deletion, cell growth assay) PMID:37787768
- ssp2 (AMP-activated serine/threonine-protein kinase catalytic subunit Ssp2): ssp2delta (deletion, cell growth assay) PMID:37787768
- cbp3: cbp3delta (deletion, cell growth assay) PMID:37787768
- ilv5: ilv5delta (deletion, cell growth assay) PMID:37787768
- SPOM_SPBC557.05: SPBC557.05delta (deletion, cell growth assay) PMID:37787768
- apc14: apc14delta (deletion, cell growth assay) PMID:37787768
- ppk22: ppk22delta (deletion, cell growth assay) PMID:37787768
- nse5: nse5delta (deletion, cell growth assay) PMID:37787768
- rps1501: rps1501delta (deletion, cell growth assay) PMID:37787768
- kgd4: kgd4delta (deletion, cell growth assay) PMID:37787768
- img2: img2delta (deletion, cell growth assay) PMID:37787768
- trm734: trm734delta (deletion, cell growth assay) PMID:37787768
- aps1: aps1delta (deletion, cell growth assay) PMID:37787768
- shy1: shy1delta (deletion, cell growth assay) PMID:37787768
- SPOM_SPBC23G7.14: SPBC23G7.14delta (deletion, cell growth assay) PMID:37787768
- tip1: tip1delta (deletion, cell growth assay) PMID:37787768
- SPOM_SPAC4H3.03C: SPAC4H3.03cdelta (deletion, cell growth assay) PMID:37787768
- vps17: vps17delta (deletion, cell growth assay) PMID:37787768
- acb1 (acyl-coenzyme A binding protein): acb1delta (deletion, cell growth assay) PMID:37787768
- ksp1: ksp1delta (deletion, cell growth assay) PMID:37787768
- apl2: apl2delta (deletion, cell growth assay) PMID:37787768
- pho7: pho7delta (deletion, cell growth assay) PMID:37787768
- sua1: sua1delta (deletion, cell growth assay) PMID:37787768
- cyc1: cyc1delta (deletion, cell growth assay) PMID:37787768
- php3: php3delta (deletion, cell growth assay) PMID:37787768
- sno1: sno1delta (deletion, cell growth assay) PMID:37787768
- SPOM_SPBP4H10.18C (uncharacterized protein): SPBP4H10.18cdelta (deletion, cell growth assay) PMID:37787768
- cmc2: cmc1delta (deletion, cell growth assay) PMID:37787768
- amk2: amk2delta (deletion, cell growth assay) PMID:37787768
- dbp7: dbp7delta (deletion, cell growth assay) PMID:37787768
- hrp1: hrp1delta (deletion, cell growth assay) PMID:37787768
- sif2: sif2delta (deletion, cell growth assay) PMID:37787768
- thi1: thi1delta (deletion, cell growth assay) PMID:37787768
- rec15: rec15delta (deletion, cell growth assay) PMID:37787768
- tup12: tup12delta (deletion, cell growth assay) PMID:37787768
- isp7: isp7delta (deletion, cell growth assay) PMID:37787768
- rps2601: rps2601delta (deletion, cell growth assay) PMID:37787768
- naa20 (NatB N-acetyltransferase complex catalytic subunit Naa20): naa20delta (deletion, cell growth assay) PMID:37787768
- dom34: dom34delta (deletion, cell growth assay) PMID:37787768
- pdc2: pdc2delta (deletion, cell growth assay) PMID:37787768
- elp2: elp2delta (deletion, cell growth assay) PMID:37787768
- nep2: nep2delta (deletion, cell growth assay) PMID:37787768
- wis2: wis2delta (deletion, cell growth assay) PMID:37787768
- erg5: erg5delta (deletion, cell growth assay) PMID:37787768
- lon1: lon1delta (deletion, cell growth assay) PMID:37787768
- red1: red1delta (deletion, cell growth assay) PMID:37787768
- alp7: alp7delta (deletion, cell growth assay) PMID:37787768
- pof3: pof3delta (deletion, cell growth assay) PMID:37787768
- mix17: mix17delta (deletion, cell growth assay) PMID:37787768
- emc6: emc6delta (deletion, cell growth assay) PMID:37787768
- ptc4: ptc4delta (deletion, cell growth assay) PMID:37787768
- trx1: trx1delta (deletion, cell growth assay) PMID:37787768
- SPOM_SPAC227.17C: rea1delta (deletion, cell growth assay) PMID:37787768
- atp10: atp10delta (deletion, cell growth assay) PMID:37787768
- dca7: dca7delta (deletion, cell growth assay) PMID:37787768
- sxa1: sxa1delta (deletion, cell growth assay) PMID:37787768
- mic26: mic26delta (deletion, cell growth assay) PMID:37787768
- SPOM_SPBC1198.03C: SPBC1198.03cdelta (deletion, cell growth assay) PMID:37787768
- coa2: coa2delta (deletion, cell growth assay) PMID:37787768
- kgd1: kgd1delta (deletion, cell growth assay) PMID:37787768
- rps1202: rps1202delta (deletion, cell growth assay) PMID:37787768
- ade9: ade9delta (deletion, cell growth assay) PMID:37787768
- mug123: mug123delta (deletion, cell growth assay) PMID:37787768
- SPOM_SPBC14C8.15: SPBC14C8.15delta (deletion, cell growth assay) PMID:37787768
- ctr4: ctr4delta (deletion, cell growth assay) PMID:37787768
- pck2: pck2delta (deletion, cell growth assay) PMID:37787768
- pex8: pex8delta (deletion, cell growth assay) PMID:37787768
- dsc4: dsc4delta (deletion, cell growth assay) PMID:37787768
- SPOM_SPCC794.15 (uncharacterized protein): SPCC794.15delta (deletion, cell growth assay) PMID:37787768
- SPOM_SPAC26A3.11: SPAC26A3.11delta (deletion, cell growth assay) PMID:37787768
- rpl3702: rpl3702delta (deletion, cell growth assay) PMID:37787768
- ppr5: ppr5delta (deletion, cell growth assay) PMID:37787768
- fml1: fml1delta (deletion, cell growth assay) PMID:37787768
- mid1: mid1delta (deletion, cell growth assay) PMID:37787768
- coq6: coq6delta (deletion, cell growth assay) PMID:37787768
- mss116: mss116delta (deletion, cell growth assay) PMID:37787768
- SPOM_SPBC21B10.15 (uncharacterized protein): SPBC21B10.15delta (deletion, cell growth assay) PMID:37787768
- SPOM_SPBPB7E8.02: SPBPB7E8.02delta (deletion, cell growth assay) PMID:37787768
- lsc1 (Lsk1 associated cyclin): lsc1delta (deletion, cell growth assay) PMID:37787768
- rga2: rga2delta (deletion, cell growth assay) PMID:37787768
- tho5: tho5delta (deletion, cell growth assay) PMID:37787768
- rec14: rec14delta (deletion, cell growth assay) PMID:37787768
- his2: his2delta (deletion, cell growth assay) PMID:37787768
- hal4: hal4delta (deletion, cell growth assay) PMID:37787768
- rps901: rps901delta (deletion, cell growth assay) PMID:37787768
- tit1: tit1delta (deletion, cell growth assay) PMID:37787768
- grx5: grx5delta (deletion, cell growth assay) PMID:37787768
- SPOM_SPBC365.16: SPBC365.16delta (deletion, cell growth assay) PMID:37787768
- rcf2: rcf2delta (deletion, cell growth assay) PMID:37787768
- ckk2: ckk2delta (deletion, cell growth assay) PMID:37787768
- SPOM_SPAPB1A10.13: SPAPB1A10.13delta (deletion, cell growth assay) PMID:37787768
- sdh1: sdh1delta (deletion, cell growth assay) PMID:37787768
- gsf1: gsf1delta (deletion, cell growth assay) PMID:37787768
- vas2 (AP-1 complex subunit sigma): vas2delta (deletion, cell growth assay) PMID:37787768
- dia4: dia4delta (deletion, cell growth assay) PMID:37787768
- atf1: atf1delta (deletion, cell growth assay) PMID:37787768
- cbp7: cbp7delta (deletion, cell growth assay) PMID:37787768
- rga7: rga7delta (deletion, cell growth assay) PMID:37787768
- bst1: bst1delta (deletion, cell growth assay) PMID:37787768
- mug24: mug24delta (deletion, cell growth assay) PMID:37787768
- rps401: rps401delta (deletion, cell growth assay) PMID:37787768
- atp20: atp20delta (deletion, cell growth assay) PMID:37787768
- cys2: cys2delta (deletion, cell growth assay) PMID:37787768
- tps1: tps1delta (deletion, cell growth assay) PMID:37787768
- arg11: arg11delta (deletion, cell growth assay) PMID:37787768
- egd2: egd2delta (deletion, cell growth assay) PMID:37787768
- omh6: omh6delta (deletion, cell growth assay) PMID:37787768
- rrp1: rrp1delta (deletion, cell growth assay) PMID:37787768
- yme1: yme1delta (deletion, cell growth assay) PMID:37787768
- SPOM_SPCC569.02C (uncharacterized protein): SPCC569.02cdelta (deletion, cell growth assay) PMID:37787768
- ips1: ips1delta (deletion, cell growth assay) PMID:37787768
- cyp9: cyp9delta (deletion, cell growth assay) PMID:37787768
- atg10: atg10delta (deletion, cell growth assay) PMID:37787768
- rad52: rad52delta (deletion, cell growth assay) PMID:37787768
- yta12: yta12delta (deletion, cell growth assay) PMID:37787768
- SPOM_SPCC757.13: SPCC757.13delta (deletion, cell growth assay) PMID:37787768
- oct1: oct1delta (deletion, cell growth assay) PMID:37787768
- phb1: phb1delta (deletion, cell growth assay) PMID:37787768
- rpl3601: rpl3601delta (deletion, cell growth assay) PMID:37787768
- otg2: otg2delta (deletion, cell growth assay) PMID:37787768
- pfl8: pfl8delta (deletion, cell growth assay) PMID:37787768
- rpl1102: rpl1102delta (deletion, cell growth assay) PMID:37787768
- cmr2: cmr2delta (deletion, cell growth assay) PMID:37787768
- mmd1: mmd1delta (deletion, cell growth assay) PMID:37787768
- ppr1 (PPR repeat-containing protein Ppr1): ppr1delta (deletion, cell growth assay) PMID:37787768
- fmt1: fmt1delta (deletion, cell growth assay) PMID:37787768
- mic10: mic10delta (deletion, cell growth assay) PMID:37787768
- bot1 (mitochondrial ribosomal protein subunit S45): bot1delta (deletion, cell growth assay) PMID:37787768
- cul4: cul4delta (deletion, cell growth assay) PMID:37787768
- clr3 (class 2 histone deacetylase Clr3): clr3delta (deletion, cell growth assay) PMID:37787768
- rpl1101 (60S ribosomal protein uL5): rpl1101delta (deletion, cell growth assay) PMID:37787768
- ade7: ade7delta (deletion, cell growth assay) PMID:37787768
- rad31 (E1 ubiquitin-activating protein Rad31): rad31delta (deletion, cell growth assay) PMID:37787768
- tma20: tma20delta (deletion, cell growth assay) PMID:37787768
- cch1: cch1delta (deletion, cell growth assay) PMID:37787768
- rnc1 (RNA-binding protein Rnc1): rnc1delta (deletion, cell growth assay) PMID:37787768
- ace2: ace2delta (deletion, cell growth assay) PMID:37787768
- eme1: eme1delta (deletion, cell growth assay) PMID:37787768
- SPOM_SPBP23A10.17: SPBP23A10.17delta (deletion, cell growth assay) PMID:37787768
- cit1: cit1delta (deletion, cell growth assay) PMID:37787768
- vtc4: vtc4delta (deletion, cell growth assay) PMID:37787768
- SPOM_SPBC1604.04: SPBC1604.04delta (deletion, cell growth assay) PMID:37787768
- pso2: pso2delta (deletion, cell growth assay) PMID:37787768
- tac1: tac1delta (deletion, cell growth assay) PMID:37787768
- spg4: spg4delta (deletion, cell growth assay) PMID:37787768

Identifier: FYPO:0009099
Synonyms: decreased vegetative cell growth on mannitol carbon source
Parent terms: is a decreased vegetative cell population growth
